Organism: Homo sapiens
Source: Enrichr library PFOCR Pathways 2023
Set type: genes read from a pathway figure of a published paper
Resource: https://pfocr.wikipathways.org/

Genes (9):
CDK5, IGF1, IRS1, MTOR, PLK3, RHEB, TSC1, TSC2, TYR

Gene set: PMC6335350 F1
Study: PMC6335350
